omegasome membrane
Mus musculus, Gene Ontology annotations

Any membrane that is part of an omegasome.

Identifier: GO:1903349
Parent terms: is a bounding membrane of organelle; part of omegasome
Child terms with annotated genes: extrinsic component of omegasome membrane (2)
Aspect: cellular component
Evidence codes: IEA electronic annotation; ISO sequence orthology

Genes annotated directly (2):
- Ulk1 (unc-51 like kinase 1): is active in, ISO | located in, ISO
- Emc6 (ER membrane protein complex subunit 6): located in, IEA; ISO

Further genes annotated to more specific terms (2):
- Atg14 (autophagy related 14)
- Zfyve1 (zinc finger, FYVE domain containing 1)
